cortical microtubule organization
Macaca mulatta, Gene Ontology annotations

A process that is carried out at the cellular level which results in the assembly, arrangement of constituent parts, or disassembly of structures formed of microtubules and associated proteins in the cell cortex, i.e. just beneath the plasma membrane of a cell.

Identifier: GO:0043622
Synonyms: cortical microtubule cytoskeleton organization; cortical microtubule organisation
Parent terms: is a cortical cytoskeleton organization; is a cytoplasmic microtubule organization
Aspect: biological process
Evidence codes: IEA electronic annotation

Genes annotated directly: involved in, IEA (8):
- KANK1 (KN motif and ankyrin repeat domains 1)
- PPFIA1 (PTPRF interacting protein alpha 1)
- TLN1 (talin 1)
- PAFAH1B1 (platelet activating factor acetylhydrolase 1b regulatory subunit 1)
- DLG1 (discs large MAGUK scaffold protein 1)
- PPFIBP1 (PPFIA binding protein 1)
- KIF21A (kinesin family member 21A)
- EZR (ezrin)
